microtubule cytoskeleton organization
Bos taurus, Gene Ontology annotations

A process that is carried out at the cellular level which results in the assembly, arrangement of constituent parts, or disassembly of cytoskeletal structures comprising microtubules and their associated proteins.

Identifier: GO:0000226
Synonyms: microtubule cytoskeleton organisation
Parent terms: is a cytoskeleton organization; is a microtubule-based process
Child terms with annotated genes: microtubule bundle formation (93); microtubule nucleation (15); spindle organization (104); modulation of microtubule cytoskeleton involved in cerebral cortex radial glia guided migration (2); establishment or maintenance of microtubule cytoskeleton polarity (3); microtubule organizing center organization (76); microtubule polymerization or depolymerization (34); cytoplasmic microtubule organization (34); microtubule anchoring (12); microtubule severing (8); establishment of spindle localization (34); microtubule cytoskeleton organization involved in establishment of planar polarity (1); microtubule cytoskeleton organization involved in mitosis (80)
Aspect: biological process
Evidence codes: IBA biological aspect of ancestor; IEA electronic annotation; ISS sequence or structural similarity

Genes annotated directly (6):
- TUBA1B (tubulin, alpha 1b): involved in, IBA; IEA; ISS
- SSNA1 (SS nuclear autoantigen 1): involved in, ISS; IEA
- TUBE1 (tubulin epsilon 1): involved in, IBA; IEA
- TUBB3 (tubulin beta 3 class III): involved in, IEA; ISS; IBA
- TBCE (tubulin folding cofactor E): involved in, ISS; IBA
- TUBA1A (tubulin, alpha 1a): involved in, IBA; IEA

Genes annotated directly: involved in, IBA (34):
- ATAT1 (alpha tubulin acetyltransferase 1)
- CALML4 (calmodulin like 4)
- CDC14B (cell division cycle 14B)
- CETN1 (centrin 1)
- CETN2 (centrin 2)
- CETN3 (centrin 3)
- EML3 (EMAP like 3)
- HAUS6 (HAUS augmin like complex subunit 6)
- KIFBP (kinesin family binding protein)
- LOC112443216 (tubulin alpha-1C chain)
- LOC782966 (tubulin alpha-1 chain)
- MAP4 (microtubule associated protein 4)
- MARK4 (microtubule affinity regulating kinase 4)
- PARD3 (par-3 family cell polarity regulator)
- PPP2R3C (protein phosphatase 2 regulatory subunit B''gamma)
- TBCC (tubulin folding cofactor C)
- TBCD (tubulin folding cofactor D)
- TBCEL (tubulin folding cofactor E like)
- TSSK1 (testis specific serine kinase 1)
- TTL (tubulin tyrosine ligase)
- TTLL4 (tubulin tyrosine ligase like 4)
- TTLL9 (tubulin tyrosine ligase like 9)
- TUBA1C (tubulin alpha 1c)
- TUBA1D (tubulin, alpha 3d)
- TUBA3E (tubulin, alpha 3e)
- TUBA4A (tubulin alpha 4a)
- TUBA8 (tubulin alpha 8)
- TUBAL3 (tubulin alpha like 3)
- TUBB (tubulin beta class I)
- TUBB2B (tubulin, beta 2B class IIb)
- TUBB4A (tubulin beta 4A class IVa)
- TUBB4B (tubulin beta 4B class IVb)
- TUBB6 (tubulin beta 6 class V)
- TXNDC9 (thioredoxin domain containing 9)

Genes annotated directly: involved in, IEA (43):
TPGS1, KATNAL1, PCNT, TEDC1, FER, A0AAA9RTL1, CUL9, KATNA1, TUBGCP4, MAP7D2, TTBK2, OBSL1, TEDC2, MAP6D1, TUBGCP6, CSTPP1, TUBGCP3, TUBGCP2, DST, AURKA, KNSTRN, NUSAP1, GAS2L3, NAV3, KIF2A,
BBS4, CDK5RAP2, MAP7, EML1, MAP6, MAP7D1, PHLDB2, ULK4, CAMSAP2, MAP2, CAMSAP1, PRC1, APC2, MAP10, TUBGCP5, TAOK1, CUL7, UXT

Genes annotated directly: involved in, IEA; IBA (4):
- MAP7D3 (MAP7 domain containing 3)
- MAP1S (microtubule associated protein 1S)
- MAP1B (microtubule associated protein 1B)
- MAP1A (microtubule associated protein 1A)

Genes annotated directly: involved in, ISS (4):
BCCIP GAPDH NEFL ZPR1

Further genes annotated to more specific terms (293):
A0A3Q1LQQ1, A0ABI0P0X3, ABRAXAS1, ABRAXAS2, AFG2B, AKAP9, ARHGEF10, ARHGEF2, ARL2, ARMC2, ASB14, ASPM, AUNIP, AURKB, BICD2, BIRC5, BRCA2, C2CD3, CAPN6, CCDC13, CCDC146, CCDC39, CCDC40, CCDC61, CCDC63,
CCDC68, CCDC69, CCDC88B, CCP110, CCSER2, CDC20B, CENPE, CENPH, CEP120, CEP126, CEP131, CEP135, CEP152, CEP19, CEP250, CEP295, CEP350, CEP43, CEP44, CEP57, CEP63, CEP68, CEP72, CEP85, CFAP157,
CFAP20, CFAP206, CFAP43, CFAP46, CFAP58, CFAP91, CFAP97D1, CFL1, CHD3, CHEK2, CHORDC1, CHP1, CIB1, CKAP5, CLIP2, CLIP3, CLXN, CNTLN, CNTROB, CPAP, CRIPT, CROCC, CSNK1D, CTNNB1, DAG1,
DAW1, DCAF13, DCTN2, DCTN6, DCX, DEUP1, DNAAF1, DNAAF10, DNAAF11, DNAAF19, DNAAF2, DNAAF3, DNAAF4, DNAAF5, DNAAF6, DNAAF8, DNAH1, DNAH12, DNAH2, DNAH3, DNAH7, DNAI1, DNAI2, DNAI4, DNAL1,
DNM2, DRC1, DRC2, DRC4, DRC7, DRC9, DYNC1H1, DYNLT1, EFHC1, ENKD1, F1MDL7, F1N1C2, FIGN, FIGNL2, FOXJ1, GAS2L1, GAS2L2, GCC2, GJA1, GOLGA2, GPSM2, HAUS1, HAUS2, HAUS3, HAUS4,
HAUS5, HAUS7, HDAC3, HDGFL3, HEPACAM2, HOATZ, HOOK1, HOOK2, HOOK3, HTT, IFT56, ILK, ITGB1BP2, JHY, KANK1, KASH5, KAT5, KATNAL2, KATNB1, KATNBL1, KIAA0753, KIF11, KIF18A, KIF18B, KIF20A,
KIF21A, KIF24, KIF27, KIF2B, KIF2C, KIF3B, KIF3C, KIF4A, KIF5B, KIFC1, KIZ, KPNB1, LIMK2, LLGL1, LOC132344360, LRGUK, LRRC23, LRRC61, LSM14A, LZTS2, MAP9, MAPRE1, MAPRE2, MCIDAS, MEIG1,
MISP, MOS, MTCL1, MZT1, NCKAP5L, NCOR1, NDC80, NDE1, NDEL1, NEDD1, NEK2, NIN, NLRP5, NSFL1C, NTMT1, NUDC, NUP62, ODAD1, ODAD2, ODAD3, ODAD4, OOEP, PAFAH1B1, PARD6A, PARD6B,
PCLAF, PCM1, PDE4DIP, PIERCE1, PIERCE2, PKHD1, PLK1, PLK4, PLK5, POC1B, POC5, PPFIA1, PPP1R12A, PPP2R1A, PRICKLE1, PTGS2, PTPA, RACGAP1, RBM14, RCC1, RGS14, RHOA, ROCK2, RP1, RP1L1,
RSPH1, RSPH4A, RSPH6A, RSPH9, RTTN, SAC3D1, SAPCD2, SASS6, SBDS, SDCCAG8, SEH1L, SETD2, SGO1, SKA1, SKA2, SKA3, SLAIN2, SPACA9, SPAG16, SPAG17, SPAG5, SPAST, SPC25, SPDL1, SPEF1,
SPEF2, SPICE1, SPIRE1, SPIRE2, SRGAP2, SSX2IP, STAG1, STAG2, STIL, STK36, STMN1, STMN3, STMND1, SUN2, TACC1, TACC2, TACC3, TBCB, TLN1, TPPP, TPPP2, TPPP3, TPX2, TRIM36, TRIM46,
TTC12, TTLL1, TTLL6, TTLL8, TUBB1, TUBG1, TUBG2, UBXN2B, USP33, UVRAG, VCP, WASHC5, WDR62, WRAP73, XRCC2, ZMYND10, ZMYND12, ZW10
